GO term: negative regulation of long-day photoperiodism, flowering
Species: Arabidopsis thaliana
Database: Gene Ontology annotations
Description: Any process that stops, prevents or reduces long-day photoperiodism, where the response associated with the photoperiodism is flowering. Flowering is defined by the switch from the vegetative to the reproductive phase.
Identifier: GO:0048579
Synonyms: down regulation of long-day photoperiodism, flowering; down-regulation of long-day photoperiodism, flowering; downregulation of long-day photoperiodism, flowering
Parent terms: is a negative regulation of post-embryonic development; is a negative regulation of response to stimulus; is a regulation of long-day photoperiodism, flowering
Regulates: negatively regulates long-day photoperiodism, flowering
Aspect: biological process
Evidence codes: IBA biological aspect of ancestor; IGI genetic interaction; IMP mutant phenotype

Genes annotated directly (15):
- AT5G46910 (Transcription factor jumonji (jmj) family protein / zinc finger (C5HC2 type) family protein): involved in, IMP PMID:30899015
- JMJ14 (JUMONJI 14): involved in, IMP PMID:20177424
- PEP (RNA-binding KH domain-containing protein): involved in, IMP PMID:19576878
- AT4G00315 (F-box/RNI-like/FBD-like domains-containing protein): acts upstream of or within, IGI with AT1G55660 PMID:28608936
- AT1G69570 (Dof-type zinc finger DNA-binding family protein): acts upstream of or within, IMP PMID:28758689
- ELF6 (Zinc finger (C2H2 type) family protein / transcription factor jumonji (jmj) family protein): acts upstream of or within, IMP PMID:15377760
- MYB56 (myb domain protein 56): involved in, IMP PMID:25343985
- EBS (PHD finger family protein / bromo-adjacent homology (BAH) domain-containing protein): involved in, IMP PMID:12837946; IBA
- TIL1 (DNA polymerase epsilon catalytic subunit): acts upstream of or within, IMP PMID:19947980
- BBX10 (B-box type zinc finger protein with CCT domain-containing protein): acts upstream of or within, IMP PMID:29187570
- AT1G55660 (FBD, F-box and Leucine Rich Repeat domains containing protein): acts upstream of or within, IGI with AT4G00315 PMID:28608936
- COL9 (CONSTANS-like 9): acts upstream of or within, IMP PMID:16115071
- AT2G03500 (Homeodomain-like superfamily protein): acts upstream of or within, IMP PMID:25132385
- LATE (C2H2-like zinc finger protein): acts upstream of or within, IMP PMID:21771123
- AT4G04260 (Bromo-adjacent homology (BAH) domain-containing protein): involved in, IBA
